# PMC11074473__F3

Organism: Homo sapiens
Source: Harmonizome dataset PFOCR Pathway Figure Associations 2024
Set type: pathway
Association: protein-pathway associations extracted from figures in published literature
Measurement: association by literature curation

M5C methylation in innate immunity (By figdraw (Pathway Figure Optical Character Recognition, )

Genes (17):
NSUN5, GPX4, CGAS, TLR1, IRF7, TLR7, ACE2, TLR3, MYD88, TLR4, IRF3, TLR5, NSUN2, TLR2, TLR8, MAVS, TLR9

Study: PMC11074473
Link: https://pfocr.wikipathways.org/figures/PMC11074473__F3.html
